Follicular Thyroid Cancer
Homo sapiens, Rat Genome Database disease ontology annotations

Identifier: DOID:9006494
Synonyms: NMTC2; SRGAP1-RELATED CONDITION; THYROID CANCER, NONMEDULLARY, 2
Parent terms: is a thyroid cancer
Evidence codes: EXP inferred from experiment; IAGP association of genotype and phenotype; IEP expression pattern

Genes annotated directly (9):
- CGA (glycoprotein hormones, alpha polypeptide): EXP from CTD PMID:10566621
- HRAS (HRas proto-oncogene, GTPase): EXP from CTD; IAGP from OMIM
- NRAS (NRAS proto-oncogene, GTPase): EXP from CTD PMID:12727991; IAGP from OMIM; IAGP from ClinVar PMID:12727991
- MINPP1 (multiple inositol-polyphosphate phosphatase 1): EXP from CTD; IAGP from ClinVar; IAGP from OMIM; 1 more
- CBX7 (chromobox 7): IEP PMID:18701502
- PAX8 (paired box 8): EXP from CTD PMID:15785241
- PPARG (peroxisome proliferator activated receptor gamma): EXP from CTD PMID:15785241
- PTEN (phosphatase and tensin homolog): IAGP from ClinVar
- SRGAP1 (SLIT-ROBO Rho GTPase activating protein 1): EXP from CTD; IAGP from ClinVar; IAGP from OMIM; 2 more
